Gene list: YSC84
Organism: Saccharomyces cerevisiae
Source: YeastEnrichr library PPI Hubs BioGRID 2018
Set type: interaction partners of the named gene

Genes (72):
- CCC2 (Cu(2+)-transporting P-type ATPase CCC2)
- MMS4 (Mms4p)
- INP53 (phosphatidylinositol-3-/phosphoinositide 5-phosphatase INP53)
- PRK1 (serine/threonine protein kinase PRK1)
- MSK1 (lysine--tRNA ligase MSK1)
- HAP4 (transcription factor HAP4)
- GPN3 (putative signal sequence-binding GTPase GPN3)
- GYP5 (GTPase-activating protein GYP5)
- ABP1 (Abp1p)
- ACB1 (long-chain fatty acid transporter ACB1)
- ENT1 (epsin)
- ACF2 (endo-1,3(4)-beta-glucanase)
- RBD2 (putative rhomboid protease RBD2)
- YBP2 (Ybp2p)
- SLA2 (Sla2p)
- DIE2 (dolichyl-P-Glc:Glc(2)Man(9)GlcNAc(2)-PP-dolichol alpha-1,2- glucosyltransferase)
- KTR3 (mannosyltransferase KTR3)
- YPT7 (Rab family GTPase YPT7)
- PER33 (Per33p)
- MYO3 (myosin 3)
- CUE5 (ubiquitin-binding protein CUE5)
- AIM3 (Aim3p)
- HUA2 (Hua2p)
- ACTA1
- MYO5 (myosin 5)
- EXG2 (glucan exo-1,3-beta-glucosidase)
- ACF4 (Acf4p)
- GFD1 (Gfd1p)
- ATG3 (Atg3p)
- SSB2 (Hsp70 family ATPase SSB2)
- GRS2 (putative glycine--tRNA ligase)
- SYS1 (Sys1p)
- ENT2 (epsin)
- STP22 (ubiquitin-binding ESCRT-I subunit protein STP22)
- DIG2 (Dig2p)
- ERT1 (Ert1p)
- SAP155 (Sap155p)
- SRO9 (Sro9p)
- CDC6 (AAA family ATPase CDC6)
- SYP1 (Syp1p)
- SBP1 (Sbp1p)
- LDB17 (Ldb17p)
- TDA5 (Tda5p)
- SLA1 (cytoskeletal protein-binding protein SLA1)
- NHP6A (high-mobility group nucleosome-binding protein)
- LAS17 (actin-binding protein LAS17)
- ACT1 (actin)
- PUF3 (mRNA-binding protein PUF3)
- END3 (End3p)
- UBP7 (ubiquitin-specific protease UBP7)
- GYL1 (Gyl1p)
- SEC8 (exocyst subunit SEC8)
- BSP1 (Bsp1p)
- SNA3 (Sna3p)
- LSB3 (Lsb3p)
- CDC55 (protein phosphatase 2A regulatory subunit CDC55)
- TVP15 (Tvp15p)
- SRL1 (Srl1p)
- ECM25 (Ecm25p)
- TGL3 (bifunctional triglyceride lipase/lysophosphatidylethanolamine acyltransferase)
- WWM1 (Wwm1p)
- SPO75 (Spo75p)
- YAP1802 (Yap1802p)
- HUA1 (Hua1p)
- YSC84 (Ysc84p)
- MET31 (Met31p)
- LSB5 (Lsb5p)
- CRM1 (exportin CRM1)
- GTS1 (Gts1p)
- APP1 (phosphatidate phosphatase APP1)
- GMH1 (Gmh1p)
- RVS167 (amphiphysin)
